Organism: Homo sapiens
Source: DisGeNET, all sources
Class: Cell or Molecular Dysfunction

Score 0.1 to 0.3 (13):
- CD3D (CD3 delta subunit of T-cell receptor complex)
- CD3E (CD3 epsilon subunit of T-cell receptor complex)
- CD247 (CD247 molecule)
- IL2RG (interleukin 2 receptor subunit gamma)
- IL7R (interleukin 7 receptor)
- JAK3 (Janus kinase 3)
- CIITA (class II major histocompatibility complex transactivator)
- RAG1 (recombination activating 1)
- RAG2 (recombination activating 2)
- RFX5 (regulatory factor X5)
- RFXAP (regulatory factor X associated protein)
- ZAP70 (zeta chain of T cell receptor associated protein kinase 70)
- RFXANK (regulatory factor X associated ankyrin containing protein)

Disease: Decreased lymphocyte proliferation in response to mitogen
UMLS: C4531166
